Organism: Homo sapiens
Source: Harmonizome dataset GeneSigDB Published Gene Signatures
Set type: PubMedID
Association: gene-PubMedID associations by PubMedID of publication reporting gene signature
Measurement: association by data aggregation

Genes (17):
- AASS (aminoadipate-semialdehyde synthase)
- ABAT (4-aminobutyrate aminotransferase)
- ALDOB (aldolase, fructose-bisphosphate B)
- BCAP31 (B cell receptor associated protein 31)
- CLEC4M (C-type lectin domain family 4 member M)
- CYB5A (cytochrome b5 type A)
- CYP1A2 (cytochrome P450 family 1 subfamily A member 2)
- ETFA (electron transfer flavoprotein subunit alpha)
- GCDH (glutaryl-CoA dehydrogenase)
- HUWE1 (HECT, UBA and WWE domain containing E3 ubiquitin protein ligase 1)
- IL17RA (interleukin 17 receptor A)
- PAIP1 (poly(A) binding protein interacting protein 1)
- SDS (serine dehydratase)
- SF3A1 (splicing factor 3a subunit 1)
- SPTLC1 (serine palmitoyltransferase long chain base subunit 1)
- TENM1 (teneurin transmembrane protein 1)
- USP22 (ubiquitin specific peptidase 22)

Set: 19061838-TableS6a
Study: PMID:19061838
Link: http://genesigdb.org/genesigdb/signaturedetail.jsp?signatureId=19061838-TableS6a
